valsartan
Homo sapiens, Harmonizome dataset CTD Gene-Chemical Interactions

Link: http://ctdbase.org/detail.go?type=chem&acc=C081489
Set type: chemical
Association: gene-chemical associations by manual literature curation
Measurement: association by literature curation

Genes (60):
ACE AGT AGTR2 ALB ALOX15 ANGPT1 APCS APOB APOE ATP6AP2 BDKRB1 BDKRB2 BMP7 CASP3 CCL2 CTF1 CXADR CXCL10 CYBB CYP11B2 CYP3A5 DES EDN1 ELAVL1 ENG
FAS FASLG HGF IL6 JAK2 KNG1 LPL MAP2 MAPK1 MAPK3 MTUS1 NOS3 NPHS1 NPPB OSR1 PTGS2 PTPN6 REN SERPINE1 SLC12A3 SLC22A9 SLC2A4 SMAD3 SMAD7 SOD1
SPP1 STAT1 STAT3 SYP TGFB1 TIMP1 TNF TUBB3 UBE2V2 VEGFA
